Transcription factor: ZNF280A (zinc finger protein 280A)
Species: Homo sapiens
Database: ChEA3 tissue library, colon
Content: genes co-expressed with the factor in samples of this tissue

Co-expressed genes (300):
C2orf78, GSTT2B, PEG10, MRPL48P1, PMEL, ACLY, PLAC1, H2AC9P, RP11-411G2.1, RP11-88I21.1, CETN4P, NEU1, MTCO2P32, KRTAP3-1, SNCB, SULT1C2P2, CACNA1G, ULBP2, C7orf57, SAR1AP1, RP11-652G5.2, DLX4, DHRS2, PCP4L1, SPANXN3,
HPCAL4, OR7E96P, RP11-197B12.1, UPB1, CYP1A1, RP11-483E23.2, RP11-99E15.3, RP11-844P9.4, LRRC46, RP11-507F16.1, IRGM, ACSL3, RP11-529G21.3, LRRC20, IDI1, DKK1, MMP20, RP11-536P16.3, ALPG, KLHL41, RP11-123G9.1, GOLGA8H, ALDOC, ADRA1D, RP1-34B20.4,
CRYBA4, OR2AD1P, HDAC3, ATP1B2, H4C10P, IFT52, OR7E145P, ZCCHC12, DNMT3B, AC004231.7, NT5DC4, TEX19, BPIFA2, ELOVL3, CBX1, TBC1D28, FADS1, RP11-1137G4.5, OR7E157P, GLDC, NXPH4, MATN3, MRPL10, ETNK2, TM7SF2,
HLTF, H4C7, GCAT, HRH3, SNF8, INSIG1, RP1-72E17.2, RP4-799G3.1, TCEA1P1, GM2A, ARRDC4, SNTA1, LRTM2, KCNC3, CDKL2, FLRT3, NEK2, ARHGAP40, SC5D, HCN2, CABLES2, OTX1, SERPINI1, BIRC3, HMGCS1,
PI4K2A, CKS2, GAMT, EME1, OGDHL, CTC-224D3.1, FBXO36P1, MICB, ELOVL5, NCAPD2P1, GDF11, NFS1, EEF1A2, OR7E154P, MYBL2, KRT10-AS1, AHCY, CTR9, CLTCL1, OCA2, ARL6IP1, PCNAP4, TUBB4A, SEMA4F, STK32C,
CTD-3057O21.1, DGKK, LRRC59, CCDC87, CDC25C, TBCE, CH507-254M2.6, PEX3, EIF4A3, TMEM221, CGB7, ILF2, FXR1, DNAAF3, CDR2L, NLRP2, TROAP, ACSBG1, RIMS4, GSTT2, SLC22A31, RTBDN, TMEM198, ATP6V1C2, ASIC1,
CCT8, TMEM135, RPA1, B4GALT6, BNIP3, ELOVL4, AMZ2, RP11-493L12.6, SLC41A1, ALDOA, CDC6, RP11-219A15.1, ODF2, CDK5R2, C1QL1, BAIAP2, CDK1, MPP2, TUBG1, ACTR5, GLO1, MLF2, WDCP, TNNT1, CGREF1,
PZP, TOP1, CCNF, GEMIN8P4, KPNA2, GCSH, USH1G, RAB38, CBX2, RUMY4, DAP3, IL36G, NOC2L, GAL, KIFC1, RFC4, NTF4, PPP2R5D, CDK2, IFNL3P1, ADGRF4, DBNDD1, CYP4F2, WNT10B, TPX2,
ART5, SYNE4, LHX2, CYP27B1, ZCRB1, POMGNT2, RPL39P40, CCT7, CDC20, PRMT5, SNRNP200, HJURP, TMEM59L, FAAHP1, TCFL5, TDRKH, PRPSAP2, LGI3, CCT3, SUSD4, SFR1, CTD-2318O12.1, KIF2C, GINS2, FBXO2,
CACNG5, DDX46, KRT125P, SUFU, WDR54, SENP2, DIAPH1, PLEKHG4, KRTAP4-7, PHGDH, FRMD5, RP11-564D11.3, CEP55, STIP1, NKX2-1, PSMD3, BNIP5, USP14, FIRRM, FBXL16, RAE1, DIRAS1, CLDN19, ZNF815P, LRRC23,
KCNJ5-AS1, GABRD, HOXC13, FOXO1B, CDK5RAP1, KARS1, PTTG1, RP11-360O19.1, GTPBP4, ALS2, DNMT1, NCAPH, LDHB, KHSRP, AJUBA, FGFRL1, PAK6, CHAF1A, USP39, NT5CP1, ISYNA1, FOXC1, GTF2H2C_2, TRAV8-7, SLC4A11,
SPX, GNL1, PPAT, ABCB6, CRLF1, CDCA2, STRAP, B4GALNT1, NUSAP1, PRPF6, BCORL1, PARP2, PAX9, MSLNL, SMYD3, TEDC2, PFKM, NUP93, KPNB1, KNSTRN, RUVBL2, ADAMTSL5, VWA5B2, CCT2, TULP3
